Relations of Homo sapiens BUB3 in curated interaction databases, through Pathway Commons

BUB3 interacts with AAR2 (BioGRID) [PMID 28515276]; ACO2 (BioGRID) [PMID 27684187]; ACTA2 (IntAct/BioGRID) [PMID 28514442, 33961781]; ACTBL2 (IntAct/BioGRID) [PMID 28514442]; ADRM1 (IntAct) [PMID 16990800]; AGR2 (BioGRID) [PMID 30575818]; AHCY (IntAct) [PMID 28877994]; AIMP2 (BioGRID) [PMID 35546148]; ANAPC1 (IntAct) [PMID 20360068]; ANAPC16 (BioGRID) [PMID 26186194, 33961781]; ANAPC4 (IntAct/BioGRID) [PMID 21926987, 23007648, 23160376, 23288039, 24151075, 24464857 and 2 more]; ANAPC5 (IntAct) [PMID 20360068]; APC (BioGRID/HPRD) [PMID 11283619]; APEX1 (BioGRID) [PMID 26344197]; ASH2L (IntAct/BioGRID) [PMID 24981860]; ASXL3 (BioGRID) [PMID 36180891]; ATXN1 (IntAct/BioGRID) [PMID 25959826, 32814053]; BAG5 (BioGRID) [PMID 32850835]; BHLHE40 (BioGRID) [PMID 35659652]; BIRC3 (BioGRID) [PMID 30948266]; BLTP1 (IntAct/BioGRID) [PMID 26496610]; BOD1L1 (BioGRID) [PMID 24981860]; BOP1 (BioGRID) [PMID 25825154]; BRCA1 (BioGRID) [PMID 26831064, 34591612]; BRD4 (BioGRID) [PMID 32416067].
BUB3 interacts with BRD7 (BioGRID) [PMID 30940648]; BTBD10 (IntAct/BioGRID) [PMID 26186194, 28514442, 33961781]; BTF3 (BioGRID) [PMID 33644029]; BUB1 (BIND/IntAct/BioGRID/HPRD) [PMID 11283619, 15525512, 16760428, 20220147, 21988832, 25416956 and 6 more]; BUB1B (IntAct/DIP/BioGRID/HPRD) [PMID 9660858, 11283619, 11535616, 11702782, 12419313, 19407811 and 29 more]; CCT2 (IntAct/BioGRID) [PMID 26186194, 26496610, 28514442, 33961781]; CCT3 (IntAct/BioGRID) [PMID 28514442, 33961781]; CCT4 (IntAct/BioGRID) [PMID 26496610, 28514442, 33961781]; CCT5 (IntAct/BioGRID) [PMID 26496610, 28514442, 33961781]; CCT6A (IntAct/BioGRID) [PMID 28514442, 33961781]; CCT6B (IntAct/BioGRID) [PMID 28514442, 33961781]; CCT7 (IntAct/BioGRID) [PMID 26186194, 28514442, 33961781]; CCT8 (IntAct/BioGRID) [PMID 28514442, 33961781]; CDC16 (IntAct) [PMID 20360068]; CDC20 (IntAct/DIP/BioGRID/HPRD) [PMID 11535616, 21407176, 21926987, 22000412, 23443559, 23643811 and 13 more]; CDC23 (IntAct/BioGRID) [PMID 20360068, 28514442, 33961781]; CDC26 (IntAct) [PMID 20360068]; CDC27 (IntAct/BioGRID) [PMID 21926987, 22193957, 27114510, 28514442, 32076268, 32152539 and 2 more]; CDC5L (IntAct/BioGRID) [PMID 20467437]; CFTR (IntAct) [PMID 36012204]; CHEK2 (IntAct/BioGRID) [PMID 23178491]; CHMP4C (BioGRID) [PMID 31586073]; CIC (BioGRID) [PMID 29844126]; CIT (BioGRID) [PMID 31586073]; CLIP1 (BioGRID) [PMID 22863883].
BUB3 interacts with COPE (BioGRID) [PMID 27684187]; COPS5 (IntAct/BioGRID) [PMID 21145461]; CPNE1 (IntAct/BioGRID) [PMID 21988832]; CTTN (IntAct) [PMID 28877994]; CUL2 (BioGRID) [PMID 31911655]; CUL3 (IntAct/BioGRID) [PMID 21145461, 35563538]; CUL4A (BioGRID) [PMID 31911655]; CUL4B (BioGRID) [PMID 31911655]; CXXC1 (BioGRID) [PMID 24981860]; DDB1 (BioGRID) [PMID 31911655]; DDRGK1 (BioGRID) [PMID 32807901]; DLD (IntAct/BioGRID) [PMID 29128334]; DNM1L (IntAct/BioGRID) [PMID 29128334]; DNM2 (IntAct/BioGRID) [PMID 26496610]; DTL (BioGRID) [PMID 31911655]; DVL2 (BioGRID) [PMID 36398662]; DYNLT3 (IntAct) [PMID 17289665]; E2F1 (BIND) [PMID 12808131]; EFTUD2 (BioGRID) [PMID 28515276]; EGFR (BioGRID) [PMID 23956138]; EGLN3 (BioGRID) [PMID 26972000]; ELAVL1 (BioGRID) [PMID 19322201]; EP300 (BioGRID) [PMID 30110629, 33742100]; ESR2 (BioGRID) [PMID 29509190]; EXOC3 (IntAct/BioGRID) [PMID 21988832].
BUB3 interacts with EZH2 (BioGRID) [PMID 27634302, 36517590]; FAF1 (BioGRID) [PMID 28443643]; FN1 (BioGRID) [PMID 19738201]; FOXC1 (BioGRID) [PMID 34551306]; FZR1 (BioGRID) [PMID 33306668]; GABARAPL1 (IntAct) [PMID 20562859]; GATA4 (BioGRID) [PMID 35659652]; GLI1 (BioGRID) [PMID 26603838]; H3C1 (BioGRID) [PMID 26527279]; H3C10 (BioGRID) [PMID 26527279]; H3C11 (BioGRID) [PMID 26527279]; H3C12 (BioGRID) [PMID 26527279]; H3C2 (BioGRID) [PMID 26527279]; H3C3 (BioGRID) [PMID 26527279]; H3C4 (BioGRID) [PMID 26527279]; H3C6 (BioGRID) [PMID 26527279]; H3C7 (BioGRID) [PMID 26527279]; H3C8 (BioGRID) [PMID 26527279]; H4C1 (BioGRID) [PMID 30804502]; H4C11 (BioGRID) [PMID 30804502]; H4C12 (BioGRID) [PMID 30804502]; H4C13 (BioGRID) [PMID 30804502]; H4C14 (BioGRID) [PMID 30804502]; H4C15 (BioGRID) [PMID 30804502]; H4C16 (BioGRID) [PMID 30804502].
BUB3 interacts with H4C2 (BioGRID) [PMID 30804502]; H4C3 (BioGRID) [PMID 30804502]; H4C4 (BioGRID) [PMID 30804502]; H4C5 (BioGRID) [PMID 30804502]; H4C6 (BioGRID) [PMID 30804502]; H4C8 (BioGRID) [PMID 30804502]; H4C9 (BioGRID) [PMID 30804502]; HCFC1 (BioGRID) [PMID 24981860]; HCFC2 (BioGRID) [PMID 24981860]; HDAC1 (BioGRID/HPRD) [PMID 15388328]; HDAC2 (BioGRID/HPRD) [PMID 15388328]; HDAC6 (BioGRID) [PMID 35676659]; HDGF (BioGRID) [PMID 21907836]; HDLBP (BioGRID) [PMID 36244648]; HECTD1 (BioGRID) [PMID 35915203]; HERC2 (BioGRID) [PMID 29511261]; HK2 (BioGRID) [PMID 26344197]; HNF4A (BIND) [PMID 14988562]; HSD17B10 (IntAct/BioGRID) [PMID 29128334]; HSF1 (BioGRID) [PMID 36339263]; HUWE1 (BioGRID) [PMID 25147182]; IKZF1 (BioGRID) [PMID 35583604]; IKZF3 (BioGRID) [PMID 35583604]; INTS7 (IntAct/BioGRID) [PMID 26496610]; ITGA4 (BioGRID) [PMID 22623428].
BUB3 interacts with JUN (IntAct) [PMID 25609649]; KANSL1 (BioGRID) [PMID 24981860]; KANSL2 (BioGRID) [PMID 24981860]; KANSL3 (BioGRID) [PMID 24981860]; KCMF1 (BioGRID) [PMID 29511261]; KCTD20 (IntAct/BioGRID) [PMID 26186194, 28514442, 33961781]; KDM6A (BioGRID) [PMID 24981860]; KIF14 (BioGRID) [PMID 31586073]; KIF23 (BioGRID) [PMID 31586073]; KMT2A (BioGRID) [PMID 24981860]; KMT2B (BioGRID) [PMID 24981860]; KMT2C (BioGRID) [PMID 24981860]; KMT2D (BioGRID) [PMID 24981860]; KNL1 (IntAct/DIP/BioGRID) [PMID 22000412, 28514442, 33961781]; KPNB1 (BioGRID) [PMID 26438829]; LRRK2 (IntAct) [PMID 31046837]; LZTFL1 (IntAct/BioGRID) [PMID 27173435]; MAD2L1 (IntAct/DIP/BioGRID/HPRD) [PMID 11535616, 21525009, 22000412, 24151075, 25383541, 26986935 and 2 more]; MAD2L1BP (IntAct) [PMID 29973720]; MAP1B (BioGRID) [PMID 35777956]; MAP1LC3A (IntAct) [PMID 20562859]; MAP1LC3B (IntAct) [PMID 20562859]; MAP3K7 (IntAct/BioGRID) [PMID 32707033]; MAPT (IntAct) [PMID 26269332, 35063084]; MAX (BIND) [PMID 12808131].
BUB3 interacts with MCM2 (BioGRID) [PMID 25963833]; MEN1 (BioGRID) [PMID 24981860, 35850772]; METTL13 (BioGRID) [PMID 26344197]; METTL14 (BioGRID) [PMID 36597993]; MOB3C (BioGRID) [PMID 37536630]; MYC (BioGRID) [PMID 29467282, 35013218, 36424410]; NAPA (IntAct) [PMID 28877994]; NAPG (IntAct) [PMID 28877994]; NCBP1 (IntAct) [PMID 32960270]; NCBP2 (IntAct) [PMID 32960270]; NCBP3 (IntAct) [PMID 32960270]; NDN (IntAct/BioGRID) [PMID 32529326]; NKAP (IntAct/BioGRID) [PMID 22365833, 27694884]; NLE1 (BioGRID) [PMID 37689310]; NPC1 (BioGRID) [PMID 33144569]; NR2C2 (BioGRID) [PMID 30463901]; NTRK1 (BioGRID) [PMID 25921289]; NUPR1 (BioGRID) [PMID 32780723]; PAGE4 (BioGRID) [PMID 32698014]; PARP1 (BioGRID/HPRD) [PMID 12011073, 35013556]; PARP2 (HPRD) [PMID 12217960]; PAXIP1 (BioGRID) [PMID 24981860]; PES1 (BioGRID) [PMID 25825154]; PHB1 (BioGRID) [PMID 27025967]; PHGDH (IntAct) [PMID 28877994].
BUB3 interacts with PHIP (BioGRID) [PMID 31911655, 34171797]; PIH1D1 (BioGRID) [PMID 28515276]; PLEKHA4 (BioGRID) [PMID 31091453]; PLEKHA7 (IntAct) [PMID 28877994]; PML (BioGRID) [PMID 31911655]; PRKN (BioGRID) [PMID 35256949, 35509820]; PRNP (BioGRID) [PMID 36543142]; PRPF8 (BioGRID) [PMID 28515276]; PSMD14 (BioGRID) [PMID 35530310]; PSTPIP1 (IntAct/BioGRID) [PMID 25416956]; PTEN (BioGRID) [PMID 31685992]; RAD18 (BioGRID) [PMID 31076518]; RAF1 (BioGRID) [PMID 36244648]; RASIP1 (IntAct/BioGRID) [PMID 26496610]; RBBP5 (BioGRID) [PMID 24981860]; RBBP7 (BioGRID) [PMID 31911655]; RECQL4 (BioGRID) [PMID 29229926]; RERE (BioGRID) [PMID 24981860]; REXO4 (BioGRID) [PMID 34133714]; RIN3 (IntAct/BioGRID) [PMID 32552912]; RIOK1 (BioGRID) [PMID 21081503]; RMC1 (IntAct/BioGRID) [PMID 33144569]; RNF181 (BioGRID) [PMID 29511261]; RNF8 (BioGRID) [PMID 35831895]; RNPS1 (IntAct/BioGRID) [PMID 26496610].
BUB3 interacts with RPA1 (BioGRID) [PMID 24332808]; RPA2 (BioGRID) [PMID 24332808]; RPA3 (BioGRID) [PMID 24332808]; RPL37A (IntAct/BioGRID) [PMID 21988832]; RPN1 (IntAct) [PMID 28877994]; RPRD1B (IntAct) [PMID 28877994]; RPSA (IntAct) [PMID 28877994]; RRBP1 (IntAct) [PMID 28877994]; RRP1B (IntAct) [PMID 20926688]; RSPRY1 (IntAct) [PMID 28877994]; SAFB (IntAct) [PMID 28877994]; SDC4 (IntAct) [PMID 28877994]; SEC13 (IntAct) [PMID 28877994]; SEC23A (IntAct) [PMID 28877994]; SEC23B (IntAct) [PMID 28877994]; SEC24C (IntAct) [PMID 28877994]; SEH1L (IntAct) [PMID 28877994]; SEMA7A (IntAct) [PMID 28877994]; SEPHS1 (IntAct) [PMID 28877994]; SEPTIN2 (IntAct/BioGRID) [PMID 22939629, 28877994]; SEPTIN7 (IntAct) [PMID 28877994]; SERPINH1 (IntAct) [PMID 28877994]; SET (IntAct) [PMID 28877994]; SETD1A (IntAct/BioGRID) [PMID 24981860, 28877994]; SETD1B (BioGRID) [PMID 24981860].
BUB3 interacts with SF1 (IntAct) [PMID 28877994]; SF3A2 (IntAct/BioGRID) [PMID 17332742]; SFPQ (IntAct) [PMID 28877994]; SGF29 (IntAct) [PMID 28877994]; SGTA (IntAct) [PMID 28877994]; SH3GL1 (IntAct) [PMID 28877994]; SH3GL3 (IntAct/BioGRID) [PMID 31980649]; SH3KBP1 (IntAct) [PMID 28877994]; SHKBP1 (IntAct) [PMID 28877994]; SIPA1L3 (IntAct) [PMID 28877994]; SLBP (IntAct) [PMID 28877994]; SMAD2 (IntAct/BioGRID) [PMID 18729074]; SMAD3 (IntAct/BioGRID) [PMID 18729074]; SMN1 (IntAct) [PMID 28877994]; SMN2 (IntAct) [PMID 28877994]; SMTN (IntAct) [PMID 28877994]; SNRNP70 (IntAct/BioGRID) [PMID 28877994, 29802200]; SNW1 (IntAct/BioGRID) [PMID 20467437, 28877994]; SNX9 (IntAct) [PMID 28877994]; SORBS1 (IntAct) [PMID 28877994]; SORBS2 (IntAct) [PMID 28877994]; SPINT1 (IntAct) [PMID 28877994]; SPTAN1 (IntAct) [PMID 28877994]; SPTBN1 (IntAct) [PMID 28877994]; SQSTM1 (IntAct/BioGRID) [PMID 28877994, 33545068].
BUB3 interacts with SRC (IntAct) [PMID 28877994]; SRRM2 (IntAct) [PMID 28877994]; SRRT (IntAct) [PMID 28877994]; SSR1 (IntAct) [PMID 28877994]; STAU1 (BioGRID) [PMID 36232890]; STIP1 (BioGRID) [PMID 33239621]; STK17A (BioGRID) [PMID 36736316]; STK17B (BioGRID) [PMID 36736316]; STK32C (IntAct/BioGRID) [PMID 32707033]; STOML2 (IntAct) [PMID 28877994]; STON2 (IntAct) [PMID 28877994]; SUGT1 (BioGRID) [PMID 21988832]; SUZ12 (BioGRID) [PMID 27634302]; TAF1 (BIND) [PMID 12808131]; TCP1 (IntAct/BioGRID) [PMID 28514442, 33961781]; THRA (IntAct/BioGRID) [PMID 21988832]; TIPARP (BioGRID) [PMID 35439318]; TMEM106B (BioGRID) [PMID 33545068]; TNIK (IntAct) [PMID 17353931]; TOP1 (BioGRID) [PMID 12549820]; TP53 (BioGRID) [PMID 32807901]; TP53BP1 (IntAct/BioGRID) [PMID 29656893]; TRAF6 (IntAct) [PMID 17353931]; TRIM31 (BioGRID) [PMID 34650049]; TRIM67 (BioGRID) [PMID 36215168].
BUB3 interacts with TRIP13 (IntAct) [PMID 29973720]; UBA1 (BioGRID) [PMID 21988832]; UBB (BioGRID) [PMID 33961781]; UBE2A (BioGRID) [PMID 28031328]; UBE2O (BioGRID) [PMID 36273042]; UBQLN2 (BioGRID) [PMID 30442662]; UBR5 (BioGRID) [PMID 25833949, 26438829, 31365120, 32867711, 35217622]; UFL1 (BioGRID) [PMID 32807901]; USP11 (IntAct/BioGRID) [PMID 19615732]; USP7 (IntAct/BioGRID) [PMID 19615732]; VCAM1 (IntAct/BioGRID) [PMID 19738201, 22623428]; WBP4 (IntAct/BioGRID) [PMID 16055720]; WDR5 (IntAct/BioGRID) [PMID 24981860, 33022573]; WWP2 (BioGRID) [PMID 31048545]; XPO1 (BioGRID) [PMID 26673895]; YBX1 (BioGRID) [PMID 26343856]; ZBTB38 (BioGRID) [PMID 29490077]; ZC3H18 (BioGRID) [PMID 29298432]; ZFC3H1 (IntAct/BioGRID) [PMID 26186194, 26496610, 28514442, 33961781]; ZNF207 (IntAct/BioGRID) [PMID 21988832, 22365833, 22939629, 26186194, 26344197, 26438829 and 4 more]; ZRANB1 (BioGRID) [PMID 35944360].
BUB3 is in a complex with BUB1 (CORUM) [PMID 15525512]; BUB1B (IntAct/CORUM) [PMID 11535616, 14681455, 27509861]; CDC20 (IntAct/CORUM) [PMID 11535616, 14681455, 27509861]; MAD2L1 (IntAct/CORUM) [PMID 11535616, 14681455, 27509861].